GO term: Fc-gamma receptor signaling pathway involved in phagocytosis
Species: Gallus gallus
Database: Gene Ontology annotations
Description: An Fc-gamma receptor signaling pathway that contributes to the endocytic engulfment of external particulate material by phagocytes.
Identifier: GO:0038096
Synonyms: Fc gamma receptor-dependent phagocytosis; Fc-gamma receptor signalling pathway involved in phagocytosis; Fcgamma receptor-mediated phagocytosis; IgG-mediated phagocytosis
Parent terms: is a Fc receptor mediated stimulatory signaling pathway; is a Fc-gamma receptor signaling pathway; part of phagocytosis
Aspect: biological process
Evidence codes: IEA electronic annotation; ISS sequence or structural similarity

Genes annotated directly (3):
- MYO1G (myosin IG): involved in, IEA; ISS
- NOS2 (nitric oxide synthase 2): involved in, IEA
- INFG (interferon gamma): involved in, IEA
